LAMTOR1 (Homo sapiens): relations recorded in curated interaction databases

LAMTOR1 interacts with ABCC1 (BioGRID) [PMID 34079125]; ABCC5 (BioGRID) [PMID 34079125]; ABCF3 (IntAct/BioGRID/HPRD) [PMID 16169070]; ABI1 (BioGRID) [PMID 34079125]; ACBD3 (BioGRID) [PMID 34079125]; ADCY9 (BioGRID) [PMID 34079125]; ADD1 (BioGRID) [PMID 34079125]; ADD3 (BioGRID) [PMID 34079125]; ADGRL2 (BioGRID) [PMID 34079125]; AFG3L2 (BioGRID) [PMID 34079125]; AGFG1 (BioGRID) [PMID 34079125]; AGK (BioGRID) [PMID 34079125]; AKAP10 (BioGRID) [PMID 34079125]; ALDH3A2 (BioGRID) [PMID 34079125]; ALG2 (BioGRID) [PMID 33961781]; ANKH (BioGRID) [PMID 34079125]; ANKRD27 (BioGRID) [PMID 34079125]; ANKS6 (BioGRID) [PMID 34079125]; AP1B1 (BioGRID) [PMID 34079125]; AP1G1 (BioGRID) [PMID 34079125]; AP2A1 (BioGRID) [PMID 34079125]; AP2A2 (BioGRID) [PMID 34079125]; AP2B1 (BioGRID) [PMID 34079125]; AP2M1 (BioGRID) [PMID 34079125]; AP3B1 (BioGRID) [PMID 34079125].
LAMTOR1 interacts with AP3D1 (BioGRID) [PMID 34079125]; AP3M1 (BioGRID) [PMID 34079125]; AP3S1 (BioGRID) [PMID 34079125]; AP3S2 (BioGRID) [PMID 34079125]; AP4E1 (BioGRID) [PMID 34079125]; APBB1 (BioGRID) [PMID 34079125]; APBB2 (BioGRID) [PMID 34079125]; APPL1 (BioGRID) [PMID 34079125]; APPL2 (BioGRID) [PMID 34079125]; ARAF (BioGRID) [PMID 34079125]; ARF1 (BioGRID) [PMID 34079125, 35844135]; ARF3 (BioGRID) [PMID 35844135]; ARF4 (BioGRID) [PMID 34079125, 35844135]; ARF5 (BioGRID) [PMID 34079125, 35844135]; ARF6 (BioGRID) [PMID 34079125, 35844135]; ARFGAP3 (BioGRID) [PMID 34079125]; ARFGEF1 (BioGRID) [PMID 34079125]; ARFGEF2 (BioGRID) [PMID 34079125]; ARFGEF3 (BioGRID) [PMID 34079125]; ARFIP1 (BioGRID) [PMID 34079125]; ARFIP2 (BioGRID) [PMID 34079125]; ARHGAP1 (BioGRID) [PMID 34079125]; ARHGAP17 (BioGRID) [PMID 34079125]; ARHGEF10 (BioGRID) [PMID 34079125]; ARL1 (BioGRID) [PMID 35844135].
LAMTOR1 interacts with ARL13B (BioGRID) [PMID 34079125]; ARL14 (BioGRID) [PMID 35844135]; ARL3 (BioGRID) [PMID 34079125]; ARL5A (BioGRID) [PMID 35844135]; ARL8A (BioGRID) [PMID 35844135]; ARL8B (BioGRID) [PMID 35844135]; ATAD3A (BioGRID) [PMID 34079125]; ATG16L1 (BioGRID) [PMID 37689310]; ATG4C (BioGRID) [PMID 34079125]; ATG9A (BioGRID) [PMID 34079125]; ATP13A3 (BioGRID) [PMID 34079125]; ATP1A1 (BioGRID) [PMID 34079125]; ATP2B1 (BioGRID) [PMID 34079125]; ATP2B4 (BioGRID) [PMID 34079125]; ATP2C1 (BioGRID) [PMID 34079125]; ATP5F1B (BioGRID) [PMID 34079125]; ATP6AP1 (BioGRID) [PMID 36476874]; ATP6AP2 (IntAct/BioGRID) [PMID 26496610]; ATP6V0A1 (BioGRID) [PMID 33961781]; ATP6V0A2 (BioGRID) [PMID 33961781, 36476874]; ATP6V0C (BioGRID) [PMID 33961781, 36476874]; ATP6V0D1 (DIP) [PMID 25567906]; ATP6V0D2 (BioGRID) [PMID 36476874]; ATP6V1A (IntAct/BioGRID) [PMID 21674799, 36476874]; ATP6V1B1 (BioGRID) [PMID 21674799, 22939629].
LAMTOR1 interacts with ATP6V1B2 (IntAct/DIP/BioGRID) [PMID 22980980, 25567906, 34079125, 36476874]; ATP7A (BioGRID) [PMID 34079125]; ATP7B (BioGRID) [PMID 34079125]; ATP8A1 (BioGRID) [PMID 34079125]; ATP9A (BioGRID) [PMID 34079125]; ATXN3 (IntAct) [PMID 31379806]; AVL9 (BioGRID) [PMID 34079125]; AXIN1 (BioGRID) [PMID 34821530]; BAG3 (BioGRID) [PMID 23824909]; BAP1 (BioGRID) [PMID 35446349]; BASP1 (BioGRID) [PMID 34079125]; BBS7 (BioGRID) [PMID 34079125]; BLOC1S1 (BioGRID) [PMID 33961781]; BLOC1S2 (BioGRID) [PMID 33961781]; BLOC1S6 (BioGRID) [PMID 34079125]; BLTP3A (BioGRID) [PMID 34079125]; BLTP3B (BioGRID) [PMID 34079125]; BMP2K (BioGRID) [PMID 34079125]; BNIP2 (BioGRID) [PMID 34079125]; BORCS5 (BioGRID) [PMID 33961781, 34079125]; BORCS6 (IntAct/BioGRID) [PMID 26186194, 28514442, 33961781, 34079125]; BORCS7 (BioGRID) [PMID 33961781]; BORCS8 (BioGRID) [PMID 33961781]; BRAF (BioGRID) [PMID 34079125]; BRIX1 (BioGRID) [PMID 34079125].
LAMTOR1 interacts with BSG (BioGRID) [PMID 34079125]; C1orf226 (BioGRID) [PMID 34079125]; C9orf72 (BioGRID) [PMID 34079125]; CACHD1 (BioGRID) [PMID 34079125]; CACYBP (BioGRID) [PMID 34079125]; CANT1 (BioGRID) [PMID 34079125]; CAPN1 (BIND/HPRD) [PMID 12358155]; CAPZA2 (BioGRID) [PMID 34079125]; CASK (BioGRID) [PMID 34079125]; CASKIN2 (BioGRID) [PMID 34079125]; CAV1 (BioGRID) [PMID 34079125]; CC2D1A (BioGRID) [PMID 34079125]; CCDC186 (BioGRID) [PMID 34079125]; CCDC8 (BioGRID) [PMID 34079125]; CCDC88A (BioGRID) [PMID 34079125]; CCDC90B (IntAct/BioGRID/HPRD) [PMID 16169070]; CCNF (BioGRID) [PMID 36114006]; CCP110 (BioGRID) [PMID 34079125]; CD99 (BioGRID) [PMID 34079125]; CDC37 (BioGRID) [PMID 34079125]; CDC42 (BioGRID) [PMID 31871319]; CDC42BPA (BioGRID) [PMID 34079125]; CDC42EP1 (BioGRID) [PMID 34079125]; CDC42EP4 (BioGRID) [PMID 34079125]; CDCA3 (BioGRID) [PMID 34079125].
LAMTOR1 interacts with CDIPT (BioGRID) [PMID 34079125]; CDK1 (BioGRID) [PMID 34079125]; CDK16 (BioGRID) [PMID 34079125]; CEMIP2 (BioGRID) [PMID 34079125]; CEP192 (BioGRID) [PMID 35271311]; CEP55 (BioGRID) [PMID 34079125]; CERS2 (BioGRID) [PMID 33961781]; CFTR (IntAct) [PMID 36012204]; CGAS (BioGRID) [PMID 30471916]; CHAT (IntAct) [PMID 32814053]; CHML (BioGRID) [PMID 34079125]; CKB (BioGRID) [PMID 34079125]; CLCN7 (BioGRID) [PMID 34079125]; CLDN1 (BioGRID) [PMID 34079125]; CLINT1 (BioGRID) [PMID 34079125]; CLTC (BioGRID) [PMID 34079125]; CNIH4 (BioGRID) [PMID 34079125]; CNNM3 (BioGRID) [PMID 34079125]; CNP (BioGRID) [PMID 34079125]; COG4 (BioGRID) [PMID 34079125]; COLEC12 (BioGRID) [PMID 34079125]; COX8A (BioGRID) [PMID 34079125]; CPD (BioGRID) [PMID 34079125]; CPNE8 (BioGRID) [PMID 34079125]; CRACR2A (BioGRID) [PMID 34079125].
LAMTOR1 interacts with CRYBG3 (BioGRID) [PMID 34079125]; CSNK1A1 (BioGRID) [PMID 34079125]; CSNK1G2 (BioGRID) [PMID 33961781]; CSNK1G3 (BioGRID) [PMID 33961781, 34079125]; CTAG1A (IntAct/BioGRID) [PMID 32296183]; CTAG1B (IntAct/BioGRID) [PMID 32296183]; CTNND1 (BioGRID) [PMID 34079125]; CUL4A (BioGRID) [PMID 34079125]; CXADR (BioGRID) [PMID 34079125]; CYB5A (BioGRID) [PMID 31536960]; DAB2 (BioGRID) [PMID 34079125]; DDHD2 (BioGRID) [PMID 34079125]; DDX24 (BioGRID) [PMID 34079125]; DEGS1 (BioGRID) [PMID 33961781]; DENND4A (BioGRID) [PMID 34079125]; DENND4C (BioGRID) [PMID 34079125]; DENND5B (BioGRID) [PMID 34079125]; DENND6A (BioGRID) [PMID 34079125]; DEPDC1B (BioGRID) [PMID 34079125]; DHCR7 (BioGRID) [PMID 34079125]; DIAPH2 (BioGRID) [PMID 34079125]; DIAPH3 (BioGRID) [PMID 34079125]; DIP2A (BioGRID) [PMID 34079125]; DIP2B (BioGRID) [PMID 34079125]; DLG1 (BioGRID) [PMID 34079125].
LAMTOR1 interacts with DMD (BioGRID) [PMID 34079125]; DMXL1 (BioGRID) [PMID 34079125]; DNAJA1 (BioGRID) [PMID 34079125]; DNAJA2 (BioGRID) [PMID 34079125]; DNAJC13 (BioGRID) [PMID 34079125]; DNAJC5 (BioGRID) [PMID 33957083]; DNAJC7 (BioGRID) [PMID 34079125]; DRG1 (BioGRID) [PMID 34079125]; DSC2 (BioGRID) [PMID 34079125]; DSC3 (BioGRID) [PMID 34079125]; DSG2 (BioGRID) [PMID 34079125]; DST (BioGRID) [PMID 34079125]; DSTN (BioGRID) [PMID 34079125]; DTNA (BioGRID) [PMID 34079125]; DTNBP1 (BioGRID) [PMID 34079125]; DTX2 (BioGRID) [PMID 35198878]; DUSP22 (IntAct/BioGRID) [PMID 28514442, 33961781]; ECE1 (BioGRID) [PMID 34079125]; EDRF1 (BioGRID) [PMID 34079125]; EEA1 (BioGRID) [PMID 34079125]; EEF1A1 (IntAct/BioGRID/HPRD) [PMID 16169070]; EFNB1 (BioGRID) [PMID 34079125]; EFNB2 (BioGRID) [PMID 34079125]; EFR3A (BioGRID) [PMID 34079125]; EFR3B (BioGRID) [PMID 34079125].
LAMTOR1 interacts with EGFR (BioGRID) [PMID 34079125]; EHBP1 (BioGRID) [PMID 34079125]; EHD1 (BioGRID) [PMID 34079125]; EHD4 (BioGRID) [PMID 34079125]; EIF2S3 (BioGRID) [PMID 34079125]; ELAPOR2 (BioGRID) [PMID 34079125]; ELAVL1 (BioGRID) [PMID 19322201]; ENDOD1 (BioGRID) [PMID 33961781]; EPB41L2 (BioGRID) [PMID 34079125]; EPB41L5 (BioGRID) [PMID 34079125]; EPHA2 (BioGRID) [PMID 34079125]; EPHA7 (BioGRID) [PMID 34079125]; EPN1 (BioGRID) [PMID 34079125]; EPN2 (BioGRID) [PMID 34079125]; ESR1 (IntAct/BioGRID) [PMID 31527615]; ESR2 (BioGRID) [PMID 29509190]; ESYT2 (BioGRID) [PMID 34079125]; ETFA (BioGRID) [PMID 34079125]; EXOC3 (BioGRID) [PMID 34079125]; EXOC4 (BioGRID) [PMID 34079125]; EXOG (BioGRID) [PMID 33961781]; FAM131B (BioGRID) [PMID 34079125]; FAM135A (BioGRID) [PMID 34079125]; FAM171A1 (BioGRID) [PMID 34079125]; FAM171A2 (BioGRID) [PMID 34079125].
LAMTOR1 interacts with FAM171B (BioGRID) [PMID 34079125]; FAM219A (BioGRID) [PMID 34079125]; FAM219B (BioGRID) [PMID 34079125]; FAM234B (BioGRID) [PMID 34079125]; FAM83B (BioGRID) [PMID 34079125]; FAM91A1 (BioGRID) [PMID 34079125]; FARP1 (BioGRID) [PMID 34079125]; FARSA (BioGRID) [PMID 34079125]; FCHO2 (BioGRID) [PMID 34079125]; FERMT2 (BioGRID) [PMID 34079125]; FGD6 (BioGRID) [PMID 34079125]; FGFR3 (IntAct) [PMID 32814053]; FKBP4 (BioGRID) [PMID 34079125]; FLCN (BioGRID) [PMID 33961781]; FLII (BioGRID) [PMID 34079125]; FLOT1 (BioGRID) [PMID 33961781]; FLOT2 (BioGRID) [PMID 34079125]; FLVCR1 (BioGRID) [PMID 34079125]; FMN2 (BioGRID) [PMID 34079125]; FRS2 (BioGRID) [PMID 34079125]; FTSJ1 (BioGRID) [PMID 34079125]; FYCO1 (BioGRID) [PMID 34079125]; GAB1 (BioGRID) [PMID 34079125]; GAK (BioGRID) [PMID 34079125]; GARRE1 (BioGRID) [PMID 34079125].
LAMTOR1 interacts with GCC2 (BioGRID) [PMID 34079125]; GGA3 (BioGRID) [PMID 34079125]; GJA1 (BioGRID) [PMID 34079125]; GJD3 (BioGRID) [PMID 34079125]; GNAS (BioGRID) [PMID 22939629]; GOLGA3 (BioGRID) [PMID 34079125]; GOLGA4 (BioGRID) [PMID 34079125]; GOLGA5 (BioGRID) [PMID 34079125]; GOLGB1 (BioGRID) [PMID 34079125]; GOPC (BioGRID) [PMID 34079125]; GORASP2 (BioGRID) [PMID 34079125]; GOSR1 (BioGRID) [PMID 34079125]; GPRC5A (BioGRID) [PMID 33961781]; GPRC5C (BioGRID) [PMID 34079125]; GPRIN1 (BioGRID) [PMID 34079125]; GPRIN3 (BioGRID) [PMID 34079125]; GRIPAP1 (BioGRID) [PMID 34079125]; GSN (IntAct) [PMID 32814053]; HADHB (BioGRID) [PMID 31536960]; HDAC6 (BioGRID) [PMID 36444797]; HGS (BioGRID) [PMID 34079125]; HIP1R (BioGRID) [PMID 34079125]; HLA-A (BioGRID) [PMID 34079125]; HNRNPH1 (BioGRID) [PMID 26760575]; HRAS (IntAct/BioGRID) [PMID 30194290, 30639242].
LAMTOR1 interacts with HSPA1A (BioGRID) [PMID 34079125]; HSPA1B (BioGRID) [PMID 34079125]; HSPA7 (BioGRID) [PMID 34079125]; HSPA8 (BioGRID) [PMID 34079125]; HTT (BioGRID) [PMID 34079125]; IARS2 (BioGRID) [PMID 34079125]; IFITM1 (BioGRID) [PMID 34709727]; IFITM3 (BioGRID) [PMID 33961781, 34709727]; IGF1R (BioGRID) [PMID 34079125]; IGF2R (BioGRID) [PMID 34079125]; IGSF3 (BioGRID) [PMID 34079125]; IKBKB (BioGRID) [PMID 34079125]; INPP5F (BioGRID) [PMID 34079125]; INSR (BioGRID) [PMID 34079125]; IQGAP1 (BioGRID) [PMID 34079125]; IQGAP2 (BioGRID) [PMID 34079125]; IRS4 (BioGRID) [PMID 34079125]; ITCH (BioGRID) [PMID 34079125]; ITGA2 (BioGRID) [PMID 34079125]; ITGB1 (BioGRID) [PMID 34079125]; ITSN1 (BioGRID) [PMID 34079125]; JPH1 (BioGRID) [PMID 34079125]; JUP (BioGRID) [PMID 34079125]; KCNK3 (IntAct) [PMID 36012204]; KDELR1 (BioGRID) [PMID 34079125].
LAMTOR1 interacts with KIAA0319L (BioGRID) [PMID 34079125]; KIAA1549 (BioGRID) [PMID 34079125]; KIDINS220 (BioGRID) [PMID 34079125]; KIF13B (BioGRID) [PMID 34079125]; KIF16B (BioGRID) [PMID 34079125]; KIF1A (BioGRID) [PMID 34079125]; KIRREL1 (BioGRID) [PMID 34079125]; KLC2 (BioGRID) [PMID 34079125]; KLC4 (BioGRID) [PMID 34079125]; KRAS (IntAct/BioGRID) [PMID 30194290, 34079125]; KXD1 (BioGRID) [PMID 33961781]; LAMP1 (DIP/BioGRID) [PMID 25567906, 35271311]; LAMP2 (BioGRID) [PMID 34079125, 35271311]; LAMP3 (BioGRID) [PMID 34079125]; LAMTOR2 (IntAct/DIP/BioGRID) [PMID 20381137, 22939629, 22980980, 25561175, 25567906, 29123114 and 3 more]; LAMTOR3 (IntAct/BioGRID) [PMID 22939629, 22980980, 25561175, 29123114, 33961781]; LAMTOR4 (IntAct/DIP/BioGRID) [PMID 22980980, 25561175, 25567906, 29123114, 33961781]; LAMTOR5 (IntAct/DIP/BioGRID) [PMID 22980980, 25561175, 25567906, 29123114, 33961781]; LGALS9 (BioGRID) [PMID 31995728]; LIMK1 (IntAct/BioGRID) [PMID 26496610]; LLGL1 (BioGRID) [PMID 34079125]; LMBRD2 (BioGRID) [PMID 34079125]; LMF2 (BioGRID) [PMID 34079125]; LMTK2 (BioGRID) [PMID 34079125]; LNPEP (BioGRID) [PMID 34079125].
LAMTOR1 interacts with LONP1 (BioGRID) [PMID 34079125]; LRBA (BioGRID) [PMID 34079125]; LRP2 (BioGRID) [PMID 34079125]; LRP8 (BioGRID) [PMID 34079125]; LRRC49 (BioGRID) [PMID 34079125]; LRRC57 (BioGRID) [PMID 34079125]; LSR (BioGRID) [PMID 34079125]; LYN (BioGRID) [PMID 34079125]; LZTS2 (BioGRID) [PMID 34079125]; MAP3K21 (BioGRID) [PMID 34079125]; MAP4K4 (BioGRID) [PMID 34079125]; MAP4K5 (BioGRID) [PMID 34079125]; MARCKS (BioGRID) [PMID 34079125]; MARK1 (BioGRID) [PMID 34079125]; MARK2 (BioGRID) [PMID 34079125]; MARK3 (BioGRID) [PMID 34079125]; MARVELD2 (BioGRID) [PMID 34079125]; MB21D2 (BioGRID) [PMID 34079125]; MCAM (BioGRID) [PMID 34079125]; MFSD8 (BioGRID) [PMID 34079125]; MGST1 (BioGRID) [PMID 31536960]; MICALL1 (BioGRID) [PMID 34079125]; MINK1 (BioGRID) [PMID 34079125]; MME (IntAct/BioGRID) [PMID 17342744]; MON2 (BioGRID) [PMID 34079125].
LAMTOR1 interacts with MPP7 (BioGRID) [PMID 34079125]; MPZL1 (BioGRID) [PMID 34079125]; MRPS28 (BioGRID) [PMID 34079125]; MTCH2 (BioGRID) [PMID 33961781]; MTMR6 (BioGRID) [PMID 34079125]; MTOR (IntAct) [PMID 22980980]; MTR (BioGRID) [PMID 34079125]; MYL6 (BioGRID) [PMID 34079125]; MYO1C (BioGRID) [PMID 34079125]; MYO5A (BioGRID) [PMID 34079125]; MYO6 (BioGRID) [PMID 34079125]; N4BP2 (BioGRID) [PMID 34079125]; NAMPT (BioGRID) [PMID 34079125]; NBEA (BioGRID) [PMID 34079125]; NCOA7 (BioGRID) [PMID 34079125]; NDRG1 (BioGRID) [PMID 34079125]; NDUFAF2 (BioGRID) [PMID 34079125]; NDUFAF4 (BioGRID) [PMID 34079125]; NECTIN2 (BioGRID) [PMID 34079125]; NELFCD (BioGRID) [PMID 34079125]; NIBAN1 (BioGRID) [PMID 34079125]; NIBAN2 (BioGRID) [PMID 34079125]; NIPSNAP2 (BioGRID) [PMID 31536960]; NISCH (BioGRID) [PMID 34079125]; NLRP3 (BioGRID) [PMID 36444797].
LAMTOR1 interacts with NOS1AP (BioGRID) [PMID 34079125]; NOTCH1 (BioGRID) [PMID 34079125]; NOTCH2 (BioGRID) [PMID 34079125]; NPC1 (BioGRID) [PMID 33144569, 34079125]; NRAS (IntAct/BioGRID) [PMID 30194290]; NUDCD3 (BioGRID) [PMID 34079125]; NUDT19 (BioGRID) [PMID 34079125]; NUDT5 (BioGRID) [PMID 34079125]; NUMB (BioGRID) [PMID 34079125]; NUMBL (BioGRID) [PMID 34079125]; OBSL1 (BioGRID) [PMID 34079125]; OCLN (BioGRID) [PMID 34079125]; OCRL (BioGRID) [PMID 34079125]; OPA1 (BioGRID) [PMID 34079125]; OSBPL11 (BioGRID) [PMID 34079125]; OSBPL8 (BioGRID) [PMID 34079125]; OSBPL9 (BioGRID) [PMID 34079125]; OVOL2 (BioGRID) [PMID 35896951]; OXR1 (BioGRID) [PMID 34079125]; PACSIN2 (BioGRID) [PMID 34079125]; PAK4 (BioGRID) [PMID 34079125]; PALD1 (BioGRID) [PMID 34079125]; PALM (BioGRID) [PMID 34079125]; PALM2AKAP2 (BioGRID) [PMID 34079125]; PANX1 (BioGRID) [PMID 34079125].
LAMTOR1 interacts with PARD3 (BioGRID) [PMID 34079125]; PCDH7 (BioGRID) [PMID 34079125]; PDXDC1 (BioGRID) [PMID 34079125]; PDZD8 (BioGRID) [PMID 34079125]; PEAK1 (BioGRID) [PMID 34079125]; PEBP1 (BioGRID) [PMID 34079125]; PECAM1 (IntAct) [PMID 32814053]; PFAS (BioGRID) [PMID 34079125]; PFKM (BioGRID) [PMID 34079125]; PHACTR4 (BioGRID) [PMID 34079125]; PI4KA (BioGRID) [PMID 34079125]; PI4KB (BioGRID) [PMID 34079125]; PICALM (BioGRID) [PMID 34079125]; PIK3C2A (BioGRID) [PMID 34079125]; PIK3C2B (BioGRID) [PMID 34079125]; PIK3C3 (BioGRID) [PMID 34079125]; PIK3R1 (BioGRID) [PMID 34079125]; PIK3R2 (BioGRID) [PMID 34079125]; PIK3R4 (BioGRID) [PMID 34079125]; PIKFYVE (BioGRID) [PMID 34079125]; PIP4P1 (BioGRID) [PMID 34079125, 35271311, 36476874]; PIP5K1A (BioGRID) [PMID 34079125]; PKHD1 (BioGRID) [PMID 34079125]; PKP2 (BioGRID) [PMID 34079125]; PKP4 (BioGRID) [PMID 34079125].
LAMTOR1 interacts with PLCH1 (BioGRID) [PMID 34079125]; PLD1 (BioGRID) [PMID 34079125]; PLEKHA1 (BioGRID) [PMID 34079125]; PLEKHA5 (BioGRID) [PMID 34079125]; PLEKHA8 (BioGRID) [PMID 34079125]; PLEKHM1 (IntAct/BioGRID) [PMID 33452816, 34079125]; PLEKHM2 (BioGRID) [PMID 34079125]; PLEKHM3 (BioGRID) [PMID 34079125]; PLK1 (BioGRID) [PMID 34079125]; PLPP3 (BioGRID) [PMID 34079125]; PPFIA1 (BioGRID) [PMID 34079125]; PPFIBP1 (BioGRID) [PMID 34079125]; PPP1R37 (BioGRID) [PMID 34079125]; PRAF2 (BioGRID) [PMID 33961781]; PRKAA1 (BioGRID) [PMID 33961781, 34079125]; PRKAA2 (BioGRID) [PMID 33961781, 34079125, 34821530]; PRKAB1 (BioGRID) [PMID 33961781, 34079125]; PRKAB2 (BioGRID) [PMID 33961781]; PRKAG1 (BioGRID) [PMID 33961781, 34079125]; PRKD3 (BioGRID) [PMID 34079125]; PRR5 (BioGRID) [PMID 34079125]; PRR5-ARHGAP8 (BioGRID) [PMID 34079125]; PSD3 (BioGRID) [PMID 34079125]; PSEN1 (BioGRID) [PMID 34079125]; PSMC1 (BioGRID) [PMID 34079125].
LAMTOR1 interacts with PSMC2 (BioGRID) [PMID 34079125]; PSMC4 (BioGRID) [PMID 34079125]; PSMD12 (BioGRID) [PMID 34079125]; PTP4A2 (BioGRID) [PMID 36300783]; PTPN14 (BioGRID) [PMID 34079125]; PTPN23 (BioGRID) [PMID 34079125]; PTPN9 (BioGRID) [PMID 34079125]; PTPRD (BioGRID) [PMID 33961781]; PTPRF (BioGRID) [PMID 33961781]; PTPRG (BioGRID) [PMID 34079125]; RAB10 (BioGRID) [PMID 34079125]; RAB11A (BioGRID) [PMID 34079125, 37232246]; RAB11FIP1 (BioGRID) [PMID 34079125]; RAB11FIP5 (BioGRID) [PMID 34079125]; RAB14 (BioGRID) [PMID 34079125]; RAB1A (BioGRID) [PMID 34079125]; RAB1B (BioGRID) [PMID 34079125]; RAB23 (BioGRID) [PMID 34079125]; RAB2A (BioGRID) [PMID 34079125]; RAB35 (BioGRID) [PMID 34079125]; RAB3B (BioGRID) [PMID 34079125]; RAB4A (BioGRID) [PMID 34079125]; RAB5A (IntAct/BioGRID) [PMID 32814053, 34079125]; RAB5C (BioGRID) [PMID 34079125]; RAB7A (BioGRID) [PMID 34079125, 34432599, 35271311].
LAMTOR1 interacts with RAB9A (IntAct/BioGRID) [PMID 29568061, 34079125]; RABEP1 (BioGRID) [PMID 34079125]; RABGAP1 (BioGRID) [PMID 34079125]; RABL6 (BioGRID) [PMID 34079125]; RAC1 (BioGRID) [PMID 31871319]; RAC2 (BioGRID) [PMID 31871319]; RAC3 (BioGRID) [PMID 31871319]; RAF1 (BioGRID) [PMID 34079125]; RASAL2 (BioGRID) [PMID 34079125]; RBBP4 (BioGRID) [PMID 34079125]; RBM28 (BioGRID) [PMID 34079125]; RELCH (BioGRID) [PMID 34079125]; RELL1 (BioGRID) [PMID 34079125]; RFTN1 (BioGRID) [PMID 34079125]; RHOA (BioGRID) [PMID 31871319]; RHOB (BioGRID) [PMID 31871319, 34079125]; RHOC (BioGRID) [PMID 31871319]; RHOD (BioGRID) [PMID 31871319]; RHOF (BioGRID) [PMID 31871319]; RHOG (BioGRID) [PMID 31871319]; RHOH (BioGRID) [PMID 31871319]; RHOJ (BioGRID) [PMID 31871319]; RHOQ (BioGRID) [PMID 31871319]; RHOU (BioGRID) [PMID 31871319]; RHOV (BioGRID) [PMID 31871319].
LAMTOR1 interacts with RICTOR (BioGRID) [PMID 34079125]; RMND5A (BioGRID) [PMID 34079125]; RND1 (BioGRID) [PMID 31871319]; RND2 (BioGRID) [PMID 31871319]; RND3 (BioGRID) [PMID 31871319]; RNFT1 (BioGRID) [PMID 34079125]; ROBO1 (BioGRID) [PMID 34079125]; ROCK1 (BioGRID) [PMID 34079125]; ROCK2 (BioGRID) [PMID 34079125]; ROR2 (BioGRID) [PMID 34079125]; RPGR (BioGRID) [PMID 34079125]; RPS15A (BioGRID) [PMID 34079125]; RPS27A (BioGRID) [PMID 34079125]; RPS6KC1 (BioGRID) [PMID 34079125]; RPTOR (IntAct/DIP/BioGRID) [PMID 22980980, 25561175, 25567906, 34079125]; RRAGA (IntAct/DIP/BioGRID) [PMID 21816923, 22980980, 25561175, 25567906, 31601708, 33961781 and 1 more]; RRAGB (IntAct/DIP/BioGRID) [PMID 20381137, 22980980, 25561175, 25567906, 33961781, 34079125]; RRAGC (IntAct/DIP/BioGRID) [PMID 20381137, 22424946, 22980980, 25561175, 25567906, 33961781 and 1 more]; RRAGD (IntAct/BioGRID) [PMID 20381137, 22424946, 25561175, 33961781, 34079125]; RTCB (BioGRID) [PMID 34079125]; RUFY1 (BioGRID) [PMID 33961781, 34079125]; RUFY2 (BioGRID) [PMID 34079125]; RUFY3 (BioGRID) [PMID 34079125]; RUVBL1 (BioGRID) [PMID 34079125]; SCAMP1 (BioGRID) [PMID 34079125].
LAMTOR1 interacts with SCAMP3 (BioGRID) [PMID 34079125]; SCARA3 (BioGRID) [PMID 34079125]; SCARB1 (BioGRID) [PMID 34079125]; SCRIB (BioGRID) [PMID 34079125]; SCYL2 (BioGRID) [PMID 34079125]; SCYL3 (BioGRID) [PMID 34079125]; SDCBP (BioGRID) [PMID 33961781, 34079125]; SEC23IP (BioGRID) [PMID 34079125]; SEC61A1 (BioGRID) [PMID 34079125]; SEC61B (BioGRID) [PMID 34079125]; SEMA4C (BioGRID) [PMID 34079125]; SF3B3 (BioGRID) [PMID 34079125]; SFXN1 (BioGRID) [PMID 34079125]; SH2B2 (BioGRID) [PMID 34079125]; SH3GL1 (BioGRID) [PMID 34079125]; SH3GL3 (BioGRID) [PMID 34079125]; SH3GLB1 (BioGRID) [PMID 34079125]; SHB (BioGRID) [PMID 34079125]; SIRT2 (BioGRID) [PMID 34079125]; SLC12A2 (BioGRID) [PMID 34079125]; SLC12A4 (BioGRID) [PMID 34079125]; SLC12A6 (BioGRID) [PMID 34079125]; SLC12A7 (BioGRID) [PMID 34079125]; SLC15A3 (IntAct/BioGRID) [PMID 30833792]; SLC16A1 (BioGRID) [PMID 34079125].
LAMTOR1 interacts with SLC19A1 (BioGRID) [PMID 34079125]; SLC1A3 (BioGRID) [PMID 34079125]; SLC1A5 (BioGRID) [PMID 34079125]; SLC20A2 (BioGRID) [PMID 34079125]; SLC25A10 (BioGRID) [PMID 34079125]; SLC25A11 (BioGRID) [PMID 34079125]; SLC25A13 (BioGRID) [PMID 34079125]; SLC25A46 (BioGRID) [PMID 22939629]; SLC29A1 (BioGRID) [PMID 34079125]; SLC2A1 (BioGRID) [PMID 34079125]; SLC30A1 (BioGRID) [PMID 34079125]; SLC30A4 (BioGRID) [PMID 34079125]; SLC30A6 (BioGRID) [PMID 34079125]; SLC38A1 (BioGRID) [PMID 34079125]; SLC38A2 (BioGRID) [PMID 34079125]; SLC38A7 (BioGRID) [PMID 35561222]; SLC38A9 (IntAct/DIP/BioGRID) [PMID 25561175, 25567906, 33961781, 34079125]; SLC39A10 (BioGRID) [PMID 34079125]; SLC39A14 (BioGRID) [PMID 34079125]; SLC39A6 (BioGRID) [PMID 34079125]; SLC3A2 (BioGRID) [PMID 34079125]; SLC4A2 (BioGRID) [PMID 34079125]; SLC4A7 (BioGRID) [PMID 34079125]; SLC6A15 (BioGRID) [PMID 34079125]; SLC6A8 (BioGRID) [PMID 34079125].
LAMTOR1 interacts with SLC7A1 (BioGRID) [PMID 34079125]; SLC7A2 (BioGRID) [PMID 34079125]; SLC7A5 (BioGRID) [PMID 34079125]; SLCO4C1 (BioGRID) [PMID 34079125]; SMAP2 (BioGRID) [PMID 34079125]; SMCR8 (BioGRID) [PMID 34079125]; SNAP23 (BioGRID) [PMID 34079125]; SNAP29 (BioGRID) [PMID 34079125]; SNAP47 (BioGRID) [PMID 34079125]; SNAPIN (BioGRID) [PMID 33961781, 34079125]; SNX1 (BioGRID) [PMID 34079125]; SNX12 (BioGRID) [PMID 34079125]; SNX2 (BioGRID) [PMID 34079125]; SNX27 (BioGRID) [PMID 34079125]; SNX29 (BioGRID) [PMID 34079125]; SNX3 (BioGRID) [PMID 34079125]; SNX30 (BioGRID) [PMID 34079125]; SNX4 (BioGRID) [PMID 34079125]; SNX5 (BioGRID) [PMID 34079125]; SNX6 (BioGRID) [PMID 34079125]; SNX7 (BioGRID) [PMID 34079125]; SPAG9 (BioGRID) [PMID 34079125]; SPART (BioGRID) [PMID 34079125]; SPECC1 (BioGRID) [PMID 34079125]; SPG11 (BioGRID) [PMID 34079125].
LAMTOR1 interacts with SPG21 (BioGRID) [PMID 34079125]; SPNS1 (BioGRID) [PMID 34079125]; SPRY1 (BioGRID) [PMID 34079125]; SPRY4 (BioGRID) [PMID 34079125]; SPTBN1 (BioGRID) [PMID 34079125]; SPTBN2 (BioGRID) [PMID 34079125]; SRC (BioGRID) [PMID 34079125]; ST13 (BioGRID) [PMID 34079125]; STAM2 (BioGRID) [PMID 34079125]; STARD3 (BioGRID) [PMID 34079125]; STEAP3 (BioGRID) [PMID 33961781, 34079125]; STIP1 (BioGRID) [PMID 34079125]; STK11 (BioGRID) [PMID 34821530]; STK11IP (BioGRID) [PMID 34079125]; STOM (BioGRID) [PMID 34079125]; STON2 (BioGRID) [PMID 34079125]; STUB1 (BioGRID) [PMID 34079125]; STX10 (BioGRID) [PMID 34079125]; STX12 (BioGRID) [PMID 34079125]; STX5 (BioGRID) [PMID 34079125]; STX6 (BioGRID) [PMID 34079125]; STX7 (BioGRID) [PMID 34079125]; STX8 (BioGRID) [PMID 34079125]; STXBP5 (BioGRID) [PMID 34079125]; SUGT1 (BioGRID) [PMID 34079125].
LAMTOR1 interacts with SULT1A2 (BioGRID) [PMID 34079125]; SV2A (BioGRID) [PMID 34079125]; SYAP1 (BioGRID) [PMID 34079125]; SYNJ1 (BioGRID) [PMID 34079125]; SYNRG (BioGRID) [PMID 34079125]; SZT2 (BioGRID) [PMID 34079125]; TARS2 (BioGRID) [PMID 34079125]; TBC1D10B (BioGRID) [PMID 34079125]; TBC1D22B (BioGRID) [PMID 34079125]; TBC1D23 (BioGRID) [PMID 34079125]; TBC1D2B (BioGRID) [PMID 34079125]; TBC1D7 (BioGRID) [PMID 28561026]; TBC1D8 (BioGRID) [PMID 34079125]; TBC1D9 (BioGRID) [PMID 34079125]; TBKBP1 (BioGRID) [PMID 34079125]; TECR (BioGRID) [PMID 34079125]; TFCP2 (BioGRID) [PMID 31501420, 34079125]; TFRC (BioGRID) [PMID 34079125]; TGOLN2 (IntAct/BioGRID) [PMID 29568061]; TJAP1 (BioGRID) [PMID 34079125]; TM9SF3 (BioGRID) [PMID 34079125]; TMEM106B (BioGRID) [PMID 34079125, 35271311]; TMEM132A (IntAct/BioGRID) [PMID 26496610]; TMEM192 (BioGRID) [PMID 33545068, 34079125]; TMEM230 (BioGRID) [PMID 34079125].
LAMTOR1 interacts with TMEM51 (BioGRID) [PMID 34079125]; TMEM87A (BioGRID) [PMID 34079125]; TNFRSF10B (BioGRID) [PMID 33961781]; TNIK (BioGRID) [PMID 34079125]; TOM1L2 (BioGRID) [PMID 34079125]; TOMM22 (BioGRID) [PMID 34079125]; TOMM40 (BioGRID) [PMID 34079125]; TPD52 (BioGRID) [PMID 34079125]; TPD52L1 (BioGRID) [PMID 34079125]; TPD52L2 (BioGRID) [PMID 34079125]; TRABD (BioGRID) [PMID 34079125]; TRAPPC8 (BioGRID) [PMID 34079125]; TRAPPC9 (BioGRID) [PMID 34079125]; TRIM14 (BioGRID) [PMID 29053956]; TRIM67 (BioGRID) [PMID 36215168]; TRIP11 (BioGRID) [PMID 34079125]; TRIP13 (BioGRID) [PMID 34079125]; TSC1 (BioGRID) [PMID 34079125]; TSC2 (BioGRID) [PMID 34079125]; TTC1 (BioGRID) [PMID 34079125]; TTK (BioGRID) [PMID 34079125]; TUBB2A (BioGRID) [PMID 34079125]; TUBD1 (BioGRID) [PMID 33961781]; TUSC2 (BioGRID) [PMID 33961781]; UBA52 (BioGRID) [PMID 34079125].
LAMTOR1 interacts with UBB (BioGRID) [PMID 34079125]; UBC (BioGRID) [PMID 34079125]; UBE2K (IntAct) [PMID 32814053]; UBIAD1 (BioGRID) [PMID 34079125]; UBQLN1 (IntAct) [PMID 32814053]; UBXN6 (BioGRID) [PMID 34079125]; UNC5B (BioGRID) [PMID 34079125]; USP32 (BioGRID) [PMID 34079125]; USP6NL (BioGRID) [PMID 34079125]; VAMP2 (BioGRID) [PMID 34079125]; VAMP3 (BioGRID) [PMID 34079125]; VAMP4 (BioGRID) [PMID 34079125]; VAMP7 (BioGRID) [PMID 33961781, 34079125]; VAMP8 (BioGRID) [PMID 34079125]; VANGL1 (BioGRID) [PMID 34079125]; VANGL2 (BioGRID) [PMID 34079125]; VAT1 (BioGRID) [PMID 34079125]; VIM (IntAct) [PMID 32814053]; VIPAS39 (BioGRID) [PMID 34079125]; VPS13B (BioGRID) [PMID 34079125]; VPS13C (BioGRID) [PMID 34079125]; VPS18 (BioGRID) [PMID 34079125]; VPS33A (BioGRID) [PMID 34079125]; VPS33B (BioGRID) [PMID 34079125]; VPS45 (BioGRID) [PMID 34079125].
LAMTOR1 interacts with VPS4A (BioGRID) [PMID 36476874]; VPS50 (BioGRID) [PMID 34079125]; VPS51 (BioGRID) [PMID 34079125]; VPS53 (BioGRID) [PMID 34079125]; VPS54 (BioGRID) [PMID 34079125]; VPS8 (BioGRID) [PMID 34079125]; VRK1 (BioGRID) [PMID 35271311]; VTI1A (BioGRID) [PMID 34079125]; VTI1B (BioGRID) [PMID 34079125]; WASHC2A (BioGRID) [PMID 34079125]; WASHC2C (BioGRID) [PMID 34079125]; WDR11 (BioGRID) [PMID 33961781, 34079125]; WDR20 (BioGRID) [PMID 34079125]; WDR41 (BioGRID) [PMID 34079125]; WDR59 (BioGRID) [PMID 34079125]; WDR6 (BioGRID) [PMID 34079125]; WDR7 (BioGRID) [PMID 34079125]; WLS (BioGRID) [PMID 34079125]; WWOX (BioGRID) [PMID 30619736, 34079125]; XRCC5 (IntAct/BioGRID) [PMID 26496610]; YAP1 (BioGRID) [PMID 31501420]; YES1 (BioGRID) [PMID 34079125]; YKT6 (BioGRID) [PMID 34079125]; ZC3HAV1 (BioGRID) [PMID 34079125]; ZDHHC20 (BioGRID) [PMID 34079125].
LAMTOR1 interacts with ZDHHC5 (IntAct/BioGRID) [PMID 31402609, 34079125]; ZFYVE16 (BioGRID) [PMID 34079125]; ZFYVE26 (BioGRID) [PMID 34079125]; ZFYVE9 (BioGRID) [PMID 34079125]; ZNF585A (BioGRID) [PMID 26496610]; ZNRF2 (BioGRID) [PMID 27244671]; ZRANB1 (BioGRID) [PMID 35944360].
LAMTOR1 is in a complex with ATP6V0C (CORUM) [PMID 25002183]; ATP6V0D1 (CORUM) [PMID 25002183]; ATP6V1A (CORUM) [PMID 25002183]; ATP6V1B2 (CORUM) [PMID 25002183]; AXIN1 (CORUM) [PMID 25002183]; LAMTOR2 (IntAct/CORUM) [PMID 14681455, 25002183, 25567906, 29107538, 29138253, 29285400]; LAMTOR3 (IntAct/CORUM) [PMID 14681455, 25002183, 25567906, 29107538, 29138253, 29285400]; LAMTOR4 (IntAct/CORUM) [PMID 14681455, 25002183, 25567906, 29107538, 29138253, 29285400]; LAMTOR5 (IntAct/CORUM) [PMID 14681455, 25002183, 25567906, 29107538, 29138253, 29285400]; PRKAA1 (CORUM) [PMID 25002183]; PRKAB1 (CORUM) [PMID 25002183]; PRKAG1 (CORUM) [PMID 25002183]; STK11 (CORUM) [PMID 25002183].